# P-body (GO:0000932)

Organism: Saccharomyces cerevisiae
Source: YeastEnrichr library GO Cellular Component 2018
Set type: genes annotated to a Gene Ontology cellular component

Genes (51):
AAG1, BRE5, CAF40, CCR4, DCP1, DCP2, DCS1, DCS2, DHH1, EBS1, EDC3, GIS2, HEK2, HSP31, HSP32, IGO1, LSM1, LSM2, LSM3, LSM4, LSM6, MKT1, MRN1, NAB6, NGR1,
NOT3, NOT5, PAN2, PAN3, PAT1, PBY1, POP2, PSP1, PSP2, PUB1, RPB4, RPB7, RPM2, SBP1, SCD6, SMY2, SSD1, SYH1, TIF4631, TIF4632, TPK2, TPK3, VTS1, WHI3, XRN1,
YGR109W-A
